Compound: STIROFOS
Species: Homo sapiens
Database: Probes & Drugs

Targets (5):
- CYP3A4 (cytochrome P450 family 3 subfamily A member 4): biochemical pActivity 5.1
- RORC (RAR related orphan receptor C): biochemical pActivity 4.75
- ALDH1A1 (aldehyde dehydrogenase 1 family member A1): biochemical pActivity 4.4
- HIF1A (hypoxia inducible factor 1 subunit alpha): biochemical pActivity 4.3
- TSHR (thyroid stimulating hormone receptor): biochemical pActivity 4.4
